Organism: Rattus norvegicus
Source: Rat Genome Database disease ontology annotations
Evidence codes: ISO sequence orthology

Genes annotated directly (1):
- mt-Co1 (cytochrome c oxidase I, mitochondrial): ISO from ClinVar PMID:32906214

Disease: Recurrent Myoglobinuria
Identifier: DOID:9008229
Parent terms: is a myoglobinuria
